Neuritis
Homo sapiens, Harmonizome dataset DisGeNET Gene-Disease Associations

Link: https://www.disgenet.org/browser/0/1/0/C0027813
Set type: disease
Association: gene-disease associations curated from genetic association studies
Measurement: genetic association by data aggregation from genome-wide association and other genetic association studies

Genes (32):
AIF1, ALKBH1, APLN, APP, AQP4, BRI3, CXCL8, DST, EIF1, GAB2, IFNG, IL10, IL23A, IL2RA, IL9, ISG20, ITGAM, MBP, MCF2L2, MIF, NEO1, NGF, NTN1, PMP2, PMP22,
SMUG1, SRR, TARDBP, TICAM1, TREM1, TRIM69, VIP
